# adenine nucleotide transmembrane transporter activity

Organism: Danio rerio
Source: Gene Ontology annotations
Aspect: molecular function
Evidence codes: ISS sequence or structural similarity

Enables the transfer of adenine nucleotides (AMP, ADP, and ATP) from one side of a membrane to the other.

Genes annotated directly (1):
- slc25a24 (solute carrier family 25 member 24): enables, ISS

Further genes annotated to more specific terms (8):
si:dkey-251i10.1, slc25a51b, slc25a17, slc25a25a, slc25a42, slc25a17l, slc25a25b, slc25a23b

Identifier: GO:0000295
Parent terms: is a purine nucleotide transmembrane transporter activity
Child terms with annotated genes: ATP transmembrane transporter activity (8); ADP transmembrane transporter activity (6); NAD transmembrane transporter activity (3); AMP transmembrane transporter activity (3)
